Organism: Homo sapiens
Source: Harmonizome dataset Kinase Library Tyrosine Kinome Atlas
Set type: kinase
Association: substrate-kinase associations from high-thorughput and low-thoroughput phosphoproteomics data
Measurement: protein expression by mass spectrometry

Genes (100):
BCS1L SNAP23 MPLKIP TAGLN3 PINK1 GRAMD4 INPP4B ANKHD1-EIF4EBP3 KCNQ2 PPP1CA EIF3I STAT4 STAT5A HNRNPA3 TNK1 GOLGA3 WDR27 DAZAP2 CDK4 KLC1 SELP HNRNPA2B1 NKAP DCP1A IL4R
LMTK2 FIP1L1 KIF26A CBX8 EEF1B2 TNNI3 MYO15B JPH2 RPF2 WASHC2C WASHC2A TAB1 SNX2 RFFL CDK13 GATA6 AADAC SLC18A1 SRSF3 ALS2 PQBP1 SOX5 MAPK13 SLC11A1 PGM5
CSRP1 TAGLN2 MYL12B MMP1 RCC2 PKN1 MAP2K1 SH3PXD2B GNL1 H3C1 POLR1G KLHDC3 FOXP3 ZNF513 HNRNPH3 NDC80 FKBP5 RAD54L2 AAK1 MAPT EFHD2 LIX1L TRAF6 IGF2BP1 LGALS3
RALY SEC11C TAF15 BAG4 PLCB3 MECP2 KIF1B NAT2 OTUD6B SYNPO DAG1 USP13 TNS2 TBC1D3C NEIL1 HSPA1L HSPA6 PRMT1 AMOTL1 CASC3 HSPB1 SOCS6 MAP2K6 CDK6 STRBP

Gene list: MYT1
myelin transcription factor 1. The protein encoded by this gene is a member of a family of neural specific, zinc finger-containing DNA-binding proteins. The protein binds to the promoter regions of proteolipid proteins of the central nervous system and plays a role in the developing nervous system. [provided by RefSeq, Jul 2008] (NCBI Entrez Gene Database, 4661)
